beta-1,2-oligomannoside biosynthetic process
Candida albicans SC5314, Gene Ontology annotations

The chemical reactions and pathways resulting in the formation of beta-1,2-linked oligomannosides, which are found in fungal cell wall phosphopeptidomannan and phospholipomannan.

Identifier: GO:0070136
Synonyms: beta-1,2-oligomannoside anabolism; beta-1,2-oligomannoside biosynthesis; beta-1,2-oligomannoside formation; beta-1,2-oligomannoside synthesis
Parent terms: is a mannan biosynthetic process; is a fungal-type cell wall polysaccharide biosynthetic process; is a beta-1,2-oligomannoside metabolic process
Aspect: biological process
Evidence codes: IDA direct assay; IMP mutant phenotype

Genes annotated directly (2):
- BMT1 (Bmt1p): acts upstream of or within, IDA PMID:26525402; IDA PMID:24138199; IMP PMID:26389126
- BMT3 (Bmt3p): acts upstream of or within, IDA PMID:26525402; IMP PMID:26389126
